# 16951165-Table2

Organism: Homo sapiens
Source: Harmonizome dataset GeneSigDB Published Gene Signatures
Set type: PubMedID
Association: gene-PubMedID associations by PubMedID of publication reporting gene signature
Measurement: association by data aggregation

Genes (36):
FXYD2, BTK, B2M, RUNX1, APCDD1, CPE, IGFBP5, MRRF, SELENOP, CYTH1, PDCD1, BCL11A, RRAD, FHL1, BLNK, CA6, EPB41, SMAD7, RDH5, FFAR4, HSPB8, PPT2, ANAPC1, HMG20B, DAZL,
PAX5, B4GALT5, LEF1, POLR1F, DAZAP1, ARL10, CLDN6, PES1, CPSF2, BET1, CSDC2

Study: PMID:16951165
Link: http://genesigdb.org/genesigdb/signaturedetail.jsp?signatureId=16951165-Table2
